Organism: Homo sapiens
Source: singleCellBase
Tissue: Multiple tissues

Markers, PMID 32351704 (11):
STMN1, PCLAF, H4C3, MKI67, TUBB, PCNA, RRM2, TYMS, HMGB2, DUT, TUBA1B

Markers, PMID 32903321 (1):
GNLY

Cell type: Natural killer T (NKT) cells, Multiple tissues
Subtypes: Cycling Natural killer T (NKT) cells
Papers: Single-cell RNA sequencing reveals the heterogeneity of liver-resident immune cells in Human | Localization of Cell Receptor-Related Genes of SARS-CoV-2 in the Kidney through Single-Cell Transcriptome Analysis
